Cytotoxic T cell, Bone marrow, Melanoma
Mus musculus, CellMarker 2.0

Cell Ontology: CL:0000910
Papers: MicroRNA-155 coordinates the immunological landscape within murine melanoma and correlates with immunity in human cancers. JCI insight 2019 (PMID 30721153)
Tissue: Bone marrow
Condition: Melanoma

Marker genes (2):
- Cd3e (CD3 antigen, epsilon polypeptide): experiment (PMID 30721153)
- Cd8a (CD8 subunit alpha): experiment (PMID 30721153)
